Organism: Schizosaccharomyces pombe
Source: PomBase single-locus phenotype annotations

Genes whose perturbation gives this phenotype (2):
- trm732 (tRNA methylation protein): trm732delta (deletion, cell growth assay) PMID:25404562
- trm734 (protein Trm734): trm734delta (deletion, cell growth assay) PMID:25404562

Phenotype: normal tRNA guanosine 2'-O-methylation
A cellular process phenotype observed in the vegetative growth phase of the life cycle in which the posttranscriptional methylation of a guanosine residue in a tRNA molecule to form 2'-O-methylguanosine is normal (i.e. indistinguishable from wild type).
Identifier: FYPO:0007018
Synonyms: normal tRNA 2'-O-methylguanosine formation; normal tRNA Gm formation; normal tRNA guanosine 2'-O-methylation during vegetative growth
Parent terms: is a normal tRNA methylation
